# Ell2 (elongation factor for RNA polymerase II 2)

Organism: Mus musculus
Source: TransmiR v3, ChIP-seq

Level 1: binding at a predicted promoter (1):
- mmu-mir-6236

Level 2: binding at a promoter supported by high-throughput data (9):
mmu-mir-294 mmu-mir-686 mmu-mir-291a mmu-mir-292a mmu-mir-293 mmu-mir-291b mmu-mir-7069 mmu-mir-290a mmu-mir-295
